# pyruvate dehydrogenase (acetyl-transferring) activity

Organism: Homo sapiens
Source: Gene Ontology annotations
Aspect: molecular function
Evidence codes: EXP inferred from experiment; IBA biological aspect of ancestor; IDA direct assay; IEA electronic annotation; TAS traceable author statement

Catalysis of the reaction: N(6)-[(R)-lipoyl]-L-lysyl-[protein] + pyruvate + H+ = N(6)-[(R)-S(8)-acetyldihydrolipoyl]-L-lysyl-[protein] + CO2.

Genes annotated directly (3):
- PDHB (pyruvate dehydrogenase E1 subunit beta): contributes to, IDA PMID:18164639; IDA PMID:19081061; IEA | enables, TAS PMID:2376596; IEA
- PDHA2 (pyruvate dehydrogenase E1 subunit alpha 2): enables, IDA PMID:16436377; TAS PMID:2249846; IEA; IBA
- PDHA1 (pyruvate dehydrogenase E1 subunit alpha 1): contributes to, IDA PMID:19081061 | enables, EXP PMID:17474719; EXP PMID:7782287; IEA; IBA

Complexes and other annotated entities (2):
- Mitochondrial pyruvate dehydrogenase complex, somatic variant: enables, IDA PMID:24534072
- Pyruvate dehydrogenase E1 heterotetramer: enables, IDA PMID:19081061

Identifier: GO:0004739
Synonyms: pyruvate dehydrogenase (lipoamide) activity
Parent terms: is a oxidoreductase activity, acting on the aldehyde or oxo group of donors, disulfide as acceptor
